Compound: alfacalcidol
Species: Homo sapiens
Database: DSigDB
Evidence: PubChem bioassay activity

Targets (4):
- AR (androgen receptor): Ratio Potency (uM) 8.98795 uM; AR Potency (uM) 31.0171 uM
- ESR1 (estrogen receptor 1): Potency 11.8832 uM; Ratio Potency (uM) 20.1215 uM; Potency 23.9145 uM; ER Potency (uM) 29.8493 uM
- NR3C1 (nuclear receptor subfamily 3 group C member 1): Potency 8.4852 uM
- TDP1 (tyrosyl-DNA phosphodiesterase 1): Potency 10.5931 uM
